LINC01093
Homo sapiens, Enrichr library lncHUB lncRNA Co-Expression

Set type: genes whose expression correlates most with the named gene across public RNA-seq samples
Resource: https://amp.pharm.mssm.edu/lnchub/

Genes (100):
- SLCO1B1 (solute carrier organic anion transporter family member 1B1)
- PLG (plasminogen)
- GLS2 (glutaminase 2)
- SLC22A10 (solute carrier family 22 member 10 (gene/pseudogene))
- RDH16 (retinol dehydrogenase 16)
- ADRA1A (adrenoceptor alpha 1A)
- CYP3A43 (cytochrome P450 family 3 subfamily A member 43)
- MAT1A (methionine adenosyltransferase 1A)
- APOF (apolipoprotein F)
- HSD17B6 (hydroxysteroid 17-beta dehydrogenase 6)
- PON3 (paraoxonase 3)
- PLGLB1 (plasminogen like B1)
- IL27 (interleukin 27)
- SLC22A1 (solute carrier family 22 member 1)
- SERPINA10 (serpin family A member 10)
- SLC27A5 (solute carrier family 27 member 5)
- HGFAC (HGF activator)
- PXMP2 (peroxisomal membrane protein 2)
- TTC36 (tetratricopeptide repeat domain 36)
- LCAT (lecithin-cholesterol acyltransferase)
- TDO2 (tryptophan 2,3-dioxygenase)
- SAA4 (serum amyloid A4, constitutive)
- C8A (complement C8 alpha chain)
- ACSM5 (acyl-CoA synthetase medium chain family member 5)
- AKR1D1 (aldo-keto reductase family 1 member D1)
- HAO1 (hydroxyacid oxidase 1)
- F9 (coagulation factor IX)
- CYP2C8 (cytochrome P450 family 2 subfamily C member 8)
- CFHR4 (complement factor H related 4)
- CYP4F2 (cytochrome P450 family 4 subfamily F member 2)
- C6 (complement C6)
- UGT2B10 (UDP glucuronosyltransferase family 2 member B10)
- SERPINA4 (serpin family A member 4)
- SARDH (sarcosine dehydrogenase)
- DHODH (dihydroorotate dehydrogenase (quinone))
- CYP8B1 (cytochrome P450 family 8 subfamily B member 1)
- CIDEB (cell death inducing DFFA like effector b)
- CFHR3 (complement factor H related 3)
- GCKR (glucokinase regulator)
- PLGLB2 (plasminogen like B2)
- MIP (major intrinsic protein of lens fiber)
- ADH1A (alcohol dehydrogenase 1A (class I), alpha polypeptide)
- STAB2 (stabilin 2)
- NOP9 (NOP9 nucleolar protein)
- TLCD4 (TLC domain containing 4)
- RGPD1 (RANBP2 like and GRIP domain containing 1)
- CPN2 (carboxypeptidase N subunit 2)
- CYP2C9 (cytochrome P450 family 2 subfamily C member 9)
- C8B (complement C8 beta chain)
- SLC10A1 (solute carrier family 10 member 1)
- CYP2C19 (cytochrome P450 family 2 subfamily C member 19)
- INHBC (inhibin subunit beta C)
- FTCD (formimidoyltransferase cyclodeaminase)
- SLC38A4 (solute carrier family 38 member 4)
- ITIH4 (inter-alpha-trypsin inhibitor heavy chain 4)
- ADH6 (alcohol dehydrogenase 6 (class V))
- SLC25A47 (solute carrier family 25 member 47)
- SERPINA11 (serpin family A member 11)
- KLKB1 (kallikrein B1)
- APOA5 (apolipoprotein A5)
- AFM (afamin)
- PROZ (protein Z, vitamin K dependent plasma glycoprotein)
- ASPDH (aspartate dehydrogenase domain containing)
- OIT3 (oncoprotein induced transcript 3)
- LPA (lipoprotein(a))
- HSD17B13 (hydroxysteroid 17-beta dehydrogenase 13)
- HAMP (hepcidin antimicrobial peptide)
- F11 (coagulation factor XI)
- C9 (complement C9)
- GBP7 (guanylate binding protein 7)
- HP (haptoglobin)
- COLEC10 (collectin subfamily member 10)
- CLEC4G (C-type lectin domain family 4 member G)
- BMP10 (bone morphogenetic protein 10)
- KDM8 (lysine demethylase 8 (putative))
- HPX (hemopexin)
- ADH4 (alcohol dehydrogenase 4 (class II), pi polypeptide)
- HAAO (3-hydroxyanthranilate 3,4-dioxygenase)
- GYS2 (glycogen synthase 2)
- UROC1 (urocanate hydratase 1)
- GDF2 (growth differentiation factor 2)
- LEAP2 (liver enriched antimicrobial peptide 2)
- HPR (haptoglobin-related protein)
- ARID3C (AT-rich interaction domain 3C)
- PON1 (paraoxonase 1)
- MBL2 (mannose binding lectin 2)
- FETUB (fetuin B)
- AMDHD1 (amidohydrolase domain containing 1)
- CYP2B6 (cytochrome P450 family 2 subfamily B member 6)
- SRD5A2 (steroid 5 alpha-reductase 2)
- RGPD2 (RANBP2 like and GRIP domain containing 2)
- IGFALS (insulin like growth factor binding protein acid labile subunit)
- ABCG5 (ATP binding cassette subfamily G member 5)
- SPP2 (secreted phosphoprotein 2)
- CYP4A22 (cytochrome P450 family 4 subfamily A member 22)
- NAT2 (N-acetyltransferase 2)
- CYP4A11 (cytochrome P450 family 4 subfamily A member 11)
- ABCG8 (ATP binding cassette subfamily G member 8)
- ACOT12 (acyl-CoA thioesterase 12)
- SPRYD4 (SPRY domain containing 4)
